sebaceous gland atrophy
Mus musculus, Mouse Genome Informatics, Mammalian Phenotype annotations of single-gene genotypes

acquired diminution of the size of the holocrine glands of the dermis that secrete sebum into the hair follicles, associated with wasting as from death and reabsorption of cells, diminished cellular proliferation, decreased cellular volume, pressure, ischemia, malnutrition, reduced function or malfunction, or hormonal changes

Identifier: MP:0000649
Synonyms: atrophic sebaceous gland
Parent terms: is a small sebaceous gland

Genes whose perturbation gives this phenotype (3):
- Awat2 (acyl-CoA wax alcohol acyltransferase 2): Awat2<tm1.2Golc>/Awat2<tm1.2Golc> PMID:32851726; Awat2<tm1.2Golc>/Y PMID:32851726
- Hr (Hr, lysine demethylase and nuclear receptor corepressor): Hr<hr>/Hr<hr>
- Scd1 (stearoyl-Coenzyme A desaturase 1): Scd1<tm1Ntam>/Scd1<tm1Ntam> PMID:11533264; Scd1<flk>/Scd1<flk> PMID:16040962
